PMC9852722-Table1.DOCX-1-CAMK2G CAMK2G
Homo sapiens, Enrichr library Rummagene kinases

Study: PMC9852722
Set type: gene sets mined from supplementary tables of open-access papers
Resource: https://rummagene.com/

Genes (106):
- PLA2G4E (phospholipase A2 group IVE)
- H2AC25 (H2A clustered histone 25)
- AIFM1 (apoptosis inducing factor mitochondria associated 1)
- IFNAR2 (interferon alpha and beta receptor subunit 2)
- IFNA10 (interferon alpha 10)
- IFNA6 (interferon alpha 6)
- IFNA16 (interferon alpha 16)
- STAT5B (signal transducer and activator of transcription 5B)
- H2AX (H2A.X variant histone)
- JMJD7-PLA2G4B (JMJD7-PLA2G4B readthrough)
- H2AC20 (H2A clustered histone 20)
- PLA2G4C (phospholipase A2 group IVC)
- IFNAR1 (interferon alpha and beta receptor subunit 1)
- CHMP6 (charged multivesicular body protein 6)
- TICAM2 (TIR domain containing adaptor molecule 2)
- PYCARD (PYD and CARD domain containing)
- TNFRSF10B (TNF receptor superfamily member 10b)
- CAPN2 (calpain 2)
- IL1B (interleukin 1 beta)
- CHMP2A (charged multivesicular body protein 2A)
- VPS4B (vacuolar protein sorting 4 homolog B)
- JAK2 (Janus kinase 2)
- VDAC1 (voltage dependent anion channel 1)
- H2AC8 (H2A clustered histone 8)
- ALOX15 (arachidonate 15-lipoxygenase)
- PARP1 (poly(ADP-ribose) polymerase 1)
- IFNA7 (interferon alpha 7)
- IFNA4 (interferon alpha 4)
- IFNA14 (interferon alpha 14)
- IL1A (interleukin 1 alpha)
- MAPK10 (mitogen-activated protein kinase 10)
- STAT6 (signal transducer and activator of transcription 6)
- GLUD1 (glutamate dehydrogenase 1)
- STAT5A (signal transducer and activator of transcription 5A)
- H2AB3 (H2A.B variant histone 3)
- TNFRSF10C (TNF receptor superfamily member 10c)
- CHMP4BP1 (charged multivesicular body protein 4B pseudogene 1)
- JAK3 (Janus kinase 3)
- IRF9 (interferon regulatory factor 9)
- PLA2G4B (phospholipase A2 group IVB)
- CAPN1 (calpain 1)
- FTH1 (ferritin heavy chain 1)
- FAF1 (Fas associated factor 1)
- SLC25A31 (solute carrier family 25 member 31)
- CHMP4B (charged multivesicular body protein 4B)
- JAK1 (Janus kinase 1)
- VDAC3 (voltage dependent anion channel 3)
- H2AC19 (H2A clustered histone 19)
- IFNA1 (interferon alpha 1)
- CHMP7 (charged multivesicular body protein 7)
- CHMP3 (charged multivesicular body protein 3)
- PYGM (glycogen phosphorylase, muscle associated)
- H2AJ (H2A.J histone)
- IFNG (interferon gamma)
- TNFRSF10D (TNF receptor superfamily member 10d)
- USP21 (ubiquitin specific peptidase 21)
- H2AC12 (H2A clustered histone 12)
- TNFAIP3 (TNF alpha induced protein 3)
- BID (BH3 interacting domain death agonist)
- STAT2 (signal transducer and activator of transcription 2)
- MACROH2A2 (macroH2A.2 histone)
- H2AC18 (H2A clustered histone 18)
- IFNGR2 (interferon gamma receptor 2)
- VPS4A (vacuolar protein sorting 4 homolog A)
- HSP90AB1 (heat shock protein 90 alpha family class B member 1)
- IFNGR1 (interferon gamma receptor 1)
- CASP1 (caspase 1)
- MAPK9 (mitogen-activated protein kinase 9)
- IFNA5 (interferon alpha 5)
- MACROH2A1 (macroH2A.1 histone)
- PLA2G4F (phospholipase A2 group IVF)
- H2AB2 (H2A.B variant histone 2)
- TNFRSF10A (TNF receptor superfamily member 10a)
- H2AB1 (H2A.B variant histone 1)
- STAT1 (signal transducer and activator of transcription 1)
- PYGB (glycogen phosphorylase B)
- CHMP5 (charged multivesicular body protein 5)
- CHMP4C (charged multivesicular body protein 4C)
- PPID (peptidylprolyl isomerase D)
- IFNA17 (interferon alpha 17)
- PLA2G4A (phospholipase A2 group IVA)
- IFNA8 (interferon alpha 8)
- SLC25A5 (solute carrier family 25 member 5)
- VDAC2 (voltage dependent anion channel 2)
- PLA2G4D (phospholipase A2 group IVD)
- IFNA13 (interferon alpha 13)
- CHMP1B (charged multivesicular body protein 1B)
- IFNA21 (interferon alpha 21)
- H2AC21 (H2A clustered histone 21)
- TYK2 (tyrosine kinase 2)
- MAPK8 (mitogen-activated protein kinase 8)
- CHMP2B (charged multivesicular body protein 2B)
- IFNA2 (interferon alpha 2)
- GLUD2 (glutamate dehydrogenase 2)
- IL33 (interleukin 33)
- SMPD1 (sphingomyelin phosphodiesterase 1)
- IFNB1 (interferon beta 1)
- STAT4 (signal transducer and activator of transcription 4)
- GLUL (glutamate-ammonia ligase)
- RNF103-CHMP3 (RNF103-CHMP3 readthrough)
- FTL (ferritin light chain)
- H2AC4 (H2A clustered histone 4)
- TICAM1 (TIR domain containing adaptor molecule 1)
- EIF2AK2 (eukaryotic translation initiation factor 2 alpha kinase 2)
- CHMP1A (charged multivesicular body protein 1A)
- HSP90AB3P (heat shock protein 90 alpha family class B member 3, pseudogene)
